Subarachnoid Hemorrhage, Aneurysmal
Homo sapiens, DisGeNET, curated associations

UMLS: C0751530
Class: Pathologic Function

Associated genes (8):
- ADORA1 (adenosine A1 receptor): score 0.30; CTD; 1 papers
- CASP3 (caspase 3): score 0.30; CTD; 1 papers
- EDN1 (endothelin 1): score 0.30; CTD; 1 papers
- EDNRB (endothelin receptor type B): score 0.30; CTD; 1 papers
- NOS2 (nitric oxide synthase 2): score 0.30; CTD; 1 papers
- PPARG (peroxisome proliferator activated receptor gamma): score 0.30; CTD; 1 papers
- NTN1 (netrin 1): score 0.30; CTD; 1 papers
- UNC5B (unc-5 netrin receptor B): score 0.30; CTD; 1 papers
